primary ciliary dyskinesia 25
Drosophila melanogaster, Alliance of Genome Resources disease annotations

A primary ciliary dyskinesia that is characterized by autosomal recessive inheritance with inner and outer dynein arm defect, recurrent upper and lower airway disease, bronchiectasis, decreased fertility and variable occurence of laterality defects and has material basis in homozygous or compound heterozygous mutation in the DYX1C1 gene on chromosome 15q21.

Identifier: DOID:0110615
Synonyms: CILD25; primary ciliary dyskinesia 25, with or without situs inversus
Parent terms: is a primary ciliary dyskinesia
Evidence codes: IEA electronic annotation

Associated genes (1):
- Dnaaf4 (Dynein axonemal assembly factor 4): implicated via orthology, IEA based on DNAAF4 (Hsa), Dnaaf4 (Mmu)
